teniposide CTD 00006838
Homo sapiens, Enrichr library DSigDB

Set type: genes related to a drug: targets, kinase assay hits, perturbation signatures and literature links
Resource: http://tanlab.ucdenver.edu/DSigDB/DSigDBv1.0/

Genes (24):
- APOBEC3F (apolipoprotein B mRNA editing enzyme catalytic subunit 3F)
- AR (androgen receptor)
- ATM (ATM serine/threonine kinase)
- CYP3A4 (cytochrome P450 family 3 subfamily A member 4)
- CYP3A5 (cytochrome P450 family 3 subfamily A member 5)
- ESR1 (estrogen receptor 1)
- FGF2 (fibroblast growth factor 2)
- GSTP1 (glutathione S-transferase pi 1)
- JAK2 (Janus kinase 2)
- KCNQ1 (potassium voltage-gated channel subfamily Q member 1)
- MDM2 (MDM2 proto-oncogene)
- MDM4 (MDM4 regulator of p53)
- MITF (melanocyte inducing transcription factor)
- MYC (MYC proto-oncogene, bHLH transcription factor)
- NCOA1 (nuclear receptor coactivator 1)
- NCOA3 (nuclear receptor coactivator 3)
- NR3C1 (nuclear receptor subfamily 3 group C member 1)
- NR5A1 (nuclear receptor subfamily 5 group A member 1)
- NR5A2 (nuclear receptor subfamily 5 group A member 2)
- ODC1 (ornithine decarboxylase 1)
- PAX8 (paired box 8)
- STK33 (serine/threonine kinase 33)
- TDP1 (tyrosyl-DNA phosphodiesterase 1)
- TOP2A (DNA topoisomerase II alpha)
